Organism: Homo sapiens
Source: Enrichr library BioPlex 2017
Set type: proteins that physically interact with the named protein or belong to its complex
Resource: http://bioplex.hms.harvard.edu/

Genes (12):
LGALS3BP ZNF331 STX11 ZNF263 RALBP1 CINP P4HA2 NEFM FGL2 LZTS2 LRRCC1 ZNF785

Gene set: KIF7
